Organism: Homo sapiens
Source: ChEA3 tissue library, all tissues
Content: genes co-expressed with the factor in samples of this tissue

Co-expressed genes (300):
KRT18P14, RASL12, ID4, CCDC3, NXPE2, HIGD1B, JAM2, TRPC6, FOXS1, PLXDC1, ZEB1, HEYL, PLCL1, PON2, RGS5, COL9A1, PSKH2, HIGD2B, SULT1C4, C11orf96, ETF1P3, SLCO1C1, RP3-408N23.4, ADAMTS18, KBTBD8,
PPT2-EGFL8, LDLRAD3, MAP2K6, FOXF2, C3orf70, HMGB1P7, GUCY1A2, XXBAC-BCX105D18.9, SPATA46, KCNJ8, SGPL1, TMX2-CTNND1, ZNF695, SCN1A, CHORDC1, DCLRE1B, DAQB-143M3.10, HEY1, RBPMS2, HSP90AA1, HSBP1, MAP3K19, MYL3, PCDH18, SYT9,
DNAJB4, EMCN, EDNRA, ACVR2B, MTPAP, ARHGAP42, NKX2-5, RP11-478B9.2, ATP1A2, GJC1, PLN, TPTE2P4, QKI, DLC1, SNRPGP14, DCLK2, MT-ATP8, SEMA5A, POT1, GOLGA2P2Y, SMYD1, DACT1, SLC35C1, SNHG28, RGMA,
RP11-12A20.4, GPIHBP1, LDB3, GNA14, EDNRB, CDYL, HSPA12B, LRRC9, FBXL7, FEM1B, LRRC10, HSPB7, SOX2, ITGA1, RP11-240B13.2, SOX21, JADE3, CKMT2, S1PR3, SRSF6, FOXL1, NOTCH3, SNCAIP, MYH7, GJA4,
HERC2P9, MYOZ2, SPSB4, PDZD2, COL4A1, PPP1R12B, TNNI3, ZFP42, RP13-383K5.4, RP11-410L14.1, TCF7L1, CSMD3, POLR3G, SEMA6A, PYGO1, MAGEE2, MOCS1, RP11-174O3.3, TERF1, DUSP29, NMRK2, SLC16A1, KIAA0408, HRC, RBBP6,
CMYA5, CDH11, EMX1, L1TD1, ABLIM1, PDCL3P5, ZNF623, PRELP, FOXH1, CHST2, ABCC9, UNC45B, DFFA, SULT1C2, MYOM1, MYZAP, HHLA1, RP11-758G22.2, PCDH17, JUN, SELENOW, CASQ2, ERH, SPPL3, HNRNPDP1,
RIBC1, PTPRZ1, USP44, GLB1L3, PAICSP4, DPY19L2, ITIH5, ITGB1BP2, PIAS2, HNRNPA1P16, NPY6RP, KRT18P51, EFNB2, EID2, APOLD1, UGP2, UACA, LARP7, FHOD3, TOB2, SPARCL1, MYBPC3, MYOM2, NANOG, SPOP,
SLC38A11, GJA5, CSRP3, ADPRHL1, EPHB1, TNNC1, SRL, SALL3, FABP3, SLC6A11, CTC-359D24.3, LRIG1, FZD10, ERVMER34-1, POPDC2, CENPK, ZIM2, SCN5A, RYR2, TNMD, FLT1, ACTN2, EBF4, RP11-79P5.10, SLFN12,
ALDH9A1, DPH6, AC133644.3, TEAD2, ANKRD6, MPDZ, CDC25A, LHFPL3, RP11-77I22.4, MMP16, CYP2S1, POMP, TBX18, PREX2, SMPX, SYNPO2L, TJAP1, STYXL2, ADGRF5, JAG1, KCTD6, POU5F1B, NBPF25P, ENTREP1, RBM24,
HSPE1, CCND2, MRPS26, NLGN4X, LRRC37A5P, ADCY5, KATNAL1, CSNK2A2, SPHKAP, CPNE2, NEBL, GPR4, CFAP20, GRM5, DIPK1C, SEPHS1, PRSS44P, NDUFB5, GPD2, RP11-361M4.1, RP4-635A23.4, TRIM54, NANOGP8, HHATL, TECRL,
VTI1BP1, LOC102724560, MPC1, SLC25A4, MLF1, C9orf50, RFX4, AC013461.1, CTNNA3, INPP5A, EGFL8, LMOD2, MLIP, PLS3, ALPK3, CGNL1, RP11-1212A22.7, FBXO40, CTBP2, CRYGN, MB, PKP2, SASH1, RP3-412A9.12, CRIPTO,
LDHB, SLC41A1, BCAN, OACYLP, RP11-415I12.2, LRRC39, RP11-486M3.3, SORBS1, ACKR1, ADAM23, ABHD12B, C17orf58, LRRN1, NAA16, RP11-134K13.2, NR4A1, ZNF732, UST, PRSS42P, KCNN2, PCGF2, CNMD, NOX1, RAMP2, PP2D1

Transcription factor: HEY2 (hes related family bHLH transcription factor with YRPW motif 2)
